Gene list: aerobic respiration (GO:0009060)
Species: Danio rerio
Database: FishEnrichr library GO Biological Process 2018
Set type: genes annotated to a Gene Ontology biological process

Genes (14):
cox20, cox6a1, cox6a2, mtfr1, mtfr1l, mtfr2, ndufs7, ndufs8a, ndufs8b, pmpcb, sdhb, uqcrb, uqcrc1, uqcrh
